Organism: Homo sapiens
Source: DSigDB
Evidence: text mining of abstracts

Genes named with it (1):
- NPHS1 (NPHS1 adhesion molecule, nephrin): PMID 24302617, 21134746, 21329717, 22218994, 24206934, 24103366

Compound: DL-Homocystine
